Organism: Xenopus tropicalis
Source: Alliance of Genome Resources disease annotations
Evidence codes: IEA electronic annotation

Associated genes (5):
- kcnh2 (potassium channel, voltage gated eag related subfamily H, member 2): implicated via orthology, IEA based on KCNH2 (Hsa), Kcnh2 (Mmu)
- kcnh6 (potassium channel, voltage gated eag related subfamily H, member 6): implicated via orthology, IEA based on kcnh6a (Dre)
- kcnj2 (potassium inwardly rectifying channel subfamily J member 2): implicated via orthology, IEA based on KCNJ2 (Hsa)
- kcnq1 (potassium channel, voltage gated KQT-like subfamily Q, member 1): implicated via orthology, IEA based on KCNQ1 (Hsa)
- slc4a3 (solute carrier family 4 (anion exchanger), member 3): implicated via orthology, IEA based on SLC4A3 (Hsa), slc4a3 (Dre)

Disease: short QT syndrome
A heart conduction disease that is characterized by heart arrhythmia defined as a short QT interval on an EKG (less than 300 ms) that does not significantly change with heart rate, tall and peaked T waves, and a structurally normal heart.
Identifier: DOID:0050793
Parent terms: is a heart conduction disease; is a syndrome; is a Cardiac Arrhythmias
